# 20521089-SuppTable1b

Organism: Homo sapiens
Source: Harmonizome dataset GeneSigDB Published Gene Signatures
Set type: PubMedID
Association: gene-PubMedID associations by PubMedID of publication reporting gene signature
Measurement: association by data aggregation

Genes (10):
CDH1, CLDN1, CLDN4, CLDN7, JUP, KRT18, KRT8, PKP3, SMAD7, TJP1

Study: PMID:20521089
Link: http://genesigdb.org/genesigdb/signaturedetail.jsp?signatureId=20521089-SuppTable1b
